Organism: Homo sapiens
Source: Enrichr library Rummagene kinases
Set type: gene sets mined from supplementary tables of open-access papers
Resource: https://rummagene.com/

Genes (796):
ABCA1, ABCB9, ABCG5, ABI3, ABLIM1, ABTB3, ACAD10, ACP1, ACP2, ACTB, ADAM22, ADAM28, ADAMTS1, ADAMTS2, ADAMTS20, ADAMTS5, ADAMTSL3, ADGRL3, ADH1A, ADH1B, ADH1C, ADIPOQ, ADK, ADRA1A, ADSS2,
AFG1L, AHR, AJAP1, AKAP6, AKR1B1, ALKAL2, ALX4, AMPH, ANAPC1, ANGPT1, ANKHD1, ANKHD1-EIF4EBP3, ANKRD50, ANXA6, AP1S1, AP2A2, AP5Z1, APOA5, APOBEC2, APOE, APOH, ARFGEF1, ARG1, ARHGAP1, ARHGAP45,
ARHGDIB, ARMC3, ASB3, ASB7, ASIC2, ATF3, ATG5, ATP10A, ATP5PD, ATP8B1, ATP8B3, ATP9B, AVEN, AXIN2, BANK1, BAZ1A, BCKDK, BCL2L14, BCL9L, BFSP1, BIN1, BLK, BLMH, BLTP1, BMP2,
BMP5, BOD1, BOD1L2, BPHL, BPNT2, BST1, BUD13, C1QTNF4, C1RL, C1S, CACNA1C, CACNA2D3, CADPS, CADPS2, CAMKK2, CAMTA2, CARMIL1, CARTPT, CASS4, CAV1, CAV2, CBLN1, CBLN2, CBLN4, CBX3,
CCDC112, CCDC158, CCDC25, CCDC3, CCDC83, CCNB2, CCND1, CCNE2, CD33, CD38, CD8B, CD8B2, CDC50B, CDC73, CDCA7L, CDCP1, CDH17, CDH7, CDHR3, CDK1, CDK6, CDO1, CEBPZ, CEL, CELF4,
CEMIP, CEP164, CHD1, CHL1, CHRM3, CISD1, CKAP5, CLEC2L, CLN8, CLPB, CLVS1, CMIP, CMTM7, CNGB1, CNMD, CNN2, CNPY4, CNTFR, CNTN5, CNTNAP5, COL24A1, COL25A1, COLEC12, COMMD1, COPS2,
COPZ1, CORIN, CPA6, CPM, CPQ, CPSF2, CR2, CREB5, CREG2, CRH, CRMP1, CRX, CRY2, CRYBB3, CSF3R, CSMD2, CSMD3, CST11, CST8, CSTF1, CTIF, CUL1, CUX1, CYP26B1, CYYR1,
DBH, DDB2, DDHD1, DDR2, DDX41, DECR2, DES, DHDH, DIAPH1, DIP2C, DIS3L2, DLG2, DLGAP2, DLL3, DNAAF11, DNAH3, DNAJB6, DND1, DOCK8, DPP6, DSC3, DSG2, DTNA, DTNB, DUSP6,
E2F3, ECH1, EDNRA, EGFR, EIF4E3, ELF5, ELL, ELMO1, ELOVL4, EML4, EMX2, ENC1, ENDOD1, ENGASE, ENO3, EP300, EPAS1, EPHA1, EPHA4, ERBIN, ERO1A, ESCO2, ESRRG, ETF1, ETFB,
ETV6, EXOC2, EYA1, FAM114A1, FAM117B, FAM135B, FAM193B, FBXL14, FBXW7, FCF1, FERD3L, FERMT2, FGD4, FGF1, FGF18, FGF7, FGF9, FHL2, FIG4, FKBP8, FKBPL, FLT1, FOCAD, FOXC1, FOXN3,
FSHR, FST, FTO, FURIN, FUS, FUT8, GABRB2, GABRB3, GADD45G, GAL3ST4, GALK2, GALNT15, GALNT17, GALP, GAS7, GATB, GBP1, GBP2, GBP3, GBP5, GGT5, GJD4, GLIS3, GLP2R, GNG4,
GNPNAT1, GOLGA5, GOLIM4, GP6, GPAM, GPR176, GPR75-ASB3, GRIA1, GRIA4, GRIK2, GRIN2A, GRM1, GRM8, GTF3A, GUCY1B1, GUCY2C, HACL1, HARS1, HAUS4, HDAC9, HDDC2, HEPACAM, HGF, HIP1, HLA-DQA1,
HLA-DQA2, HLA-DQB1, HLA-DQB2, HLA-DRA, HLA-DRB1, HLA-DRB3, HLA-DRB4, HLA-DRB5, HLX, HOXD1, HPD, HS3ST1, HTR1B, HTR2A, HUNK, HYDIN, ICA1, ID4, IFNA1, IFNA10, IFNA13, IFNA14, IFNA16, IFNA17, IFNA2,
IFNA21, IFNA4, IFNA5, IFNA6, IFNA7, IFNA8, IK, IL15, IL17RD, IL34, INHBE, INPP4B, IPMK, IQGAP2, IRAK1BP1, IRF2BP2, IRX3, ISYNA1, ITGB3, ITSN2, KANSL1, KBTBD8, KCNB2, KCNIP1, KCNK10,
KCNMB2, KCNT2, KCTD12, KCTD16, KCTD2, KIAA1217, KIF13B, KIF1C, KIF24, KLHL25, KLK12, KMT2C, KRT4, L3MBTL1, L3MBTL2, LACTB, LACTB2, LARGE1, LARP4B, LHX3, LIG4, LINGO2, LIPC, LMTK2, LMX1A,
LPAR1, LPAR5, LRATD1, LRATD2, LRFN2, LRGUK, LRP1B, LRP4, LRRC25, LRRC32, LRRC52, LRRC8B, LRRC8C, LRRK2, LSM5, LTBP2, LTC4S, LY6G5C, MADD, MAF, MAGI2, MAGOHB, MAP3K2, MAP4K5, MAPK1,
MAPK10, MAPKAPK2, MAPRE2, MAPT, MARCHF1, MARCHF4, MATN1, MC2R, MCEE, MED12L, MED13L, MED30, MEF2C, MEGF10, METAP1D, MEX3B, MGAT5, MGMT, MIER1, MINAR1, MINK1, MITF, MLPH, MME, MN1,
MNS1, MORN1, MPND, MROH1, MRPL16, MRPL42, MRPL58, MRPL9, MS4A3, MS4A6A, MS4A6E, MTAP, MTCH2, MTCL1, MTIF3, MTSS2, MVB12B, MYO16, MYT1L, NAA40, NAMPT, NAV1, NAV2, NAV3, NCOA1,
NCS1, NDN, NDUFA12, NDUFA9, NDUFS3, NDUFS4, NECAB1, NEDD1, NEDD9, NEGR1, NEK3, NFASC, NFE2, NFE2L3, NGEF, NGFR, NLRP2, NLRP4, NLRP7, NME8, NOB1, NOTCH4, NPEPPS, NPTX2, NPVF,
NR1H3, NR2E1, NRG2, NRN1, NRP1, NRXN3, NSF, NTM, NUDT1, NUF2, NUP160, NWD2, NYAP2, OAS2, OAS3, OAT, OPN5, OR2L13, OR2W3, OSM, OSTF1, OTULIN, P2RY12, P2RY14, PABPC1,
PABPC3, PAIP2B, PAK4, PAPSS1, PATL1, PAX3, PAX7, PCDH15, PCDHA2, PCDHA3, PCDHA6, PCDHA8, PCSK5, PDE1C, PDE4B, PDS5A, PDZD2, PFDN1, PFKFB3, PFKP, PGF, PHACTR2, PHB1, PHF21B, PICALM,
PIEZO2, PIK3C2G, PIP4P2, PIP5K1C, PITPNA, PITRM1, PKD1L2, PKIA, PLA2G4A, PLAGL1, PLCB4, PLCL2, PLEKHA1, PMP2, POC1B, POLR2E, POLR2L, POU5F1, POU5F1B, PPFIA1, PPIB, PPP1R14C, PPP1R16B, PPP1R1C, PPP4R2,
PRKAG2, PRKCB, PRKD3, PRKN, PRLR, PROX1, PRR13, PRRT1, PRUNE2, PSMA3, PSMC3, PSMC6, PSORS1C2, PTK2B, PTPMT1, PTPN13, PTPRA, PTPRM, PTPRN2, RAB11FIP3, RAB3IL1, RABEP1, RADIL, RAI14, RAN,
RAPGEF5, RARG, RASA3, RASEF, RASGEF1C, RASGRP3, RASSF5, RBFOX1, RBFOX3, RBM19, RBMS1, RBX1, RCHY1, REEP6, REPS1, RET, RFC5, RGMA, RGS16, RGS4, RGS6, RGS9, RHOD, RHOF, RHOH,
RHOU, RIC8B, RIMS1, RNF111, RNF114, RORB, RPH3A, RPN1, RPS6KL1, RRBP1, RRS1, RSBN1L, RUNDC3A, RXFP1, RXRG, RYR1, RYR3, SALL1, SAP18, SC5D, SCARB1, SCCPDH, SCG5, SCN2A, SCN2B,
SCRN3, SDC3, SDF2L1, SDHB, SDK1, SDK2, SECISBP2L, SEPTIN3, SERAC1, SERPINI1, SFMBT2, SFTPD, SGF29, SGK1, SGMS2, SH3BGR, SH3BGRL2, SHOC2, SIGLEC15, SIGLEC6, SIPA1L1, SIPA1L2, SLC10A7, SLC14A1, SLC22A3,
SLC24A3, SLC25A29, SLC2A13, SLC31A2, SLC35B4, SLC35F2, SLC38A4, SLC43A2, SLC52A1, SLC52A2, SLC7A10, SLC9A3, SLC9A9, SLIT2, SMARCA2, SMOC2, SMPDL3B, SMYD3, SNAI1, SNX1, SNX24, SNX3, SNX31, SNX8, SOCS1,
SORCS3, SOX5, SOX6, SOX7, SPAG17, SPATA2, SPATA7, SPI1, SPPL2A, SRA1, SRRM4, ST6GAL1, ST8SIA3, STAC3, STAG3, STAT4, STBD1, STX1B, STYK1, SUCLA2, SUCNR1, SULT2A1, SUPT4H1, SVOP, SYK,
SYNPR, SYPL1, SYT1, SYT2, TAFA2, TAFA5, TAS2R1, TAS2R41, TBC1D2, TBC1D7, TBP, TBX3, TC2N, TEAD1, TEK, TENM2, TENT5B, TESPA1, TGDS, TIAM2, TLE3, TLE4, TLL2, TLN2, TLR5,
TMED3, TMEM120B, TMEM132D, TMEM37, TMEM71, TMPRSS11B, TMTC3, TNFRSF21, TNXA, TNXB, TOM1L1, TP53INP1, TPCN2, TRA, TRAC, TREML2, TREML4, TRIM29, TRIOBP, TRIP12, TRPM6, TRPM7, TRPS1, TSHZ2, TSPYL5,
TTI1, TUBB2A, TVP23B, TVP23C, TVP23C-CDRT4, TYK2, UBE2D1, UBE2L3, UBE2L5, UBE2QL1, UNC13C, USP10, USP44, USP8, VAC14, VPS13C, VPS36, VSTM2L, WARS2, WBP2NL, WDR5, WDR55, WHRN, WNT4, WT1,
XYLT1, ZC3HAV1L, ZCCHC2, ZFAND1, ZFP14, ZMAT2, ZMAT4, ZNF121, ZNF217, ZNF280D, ZNF438, ZNF488, ZNF638, ZNF652, ZNF668, ZNF710, ZNF804B, ZNHIT6, ZNRF3, ZWINT, ZYX

Set: PMC4028079-12864 2013 7037 MOESM2 ESM.xlsx-GWAS-GWE-GWL analysis-GWE-GWAS MASTL
Study: PMC4028079
